Organism: Homo sapiens
Source: miEAA, GO Annotations indirect mature

microRNAs (3):
hsa-miR-32-5p hsa-miR-92b-3p hsa-miR-92a-3p

microRNA set: diaphragm contraction (GO:0002086)
